Gene set: MP_ABNORMAL_LANGERHANS_CELL_PHYSIOLOGY
Species: Mus musculus
Database: MSigDB 2026.2.Mm, Mammalian Phenotype Ontology
Description: atypical or failure of normal function of the stellate dendritic cell of myeloid origin, that appears clear on light microscopy and has a dark-staining, indented nucleus and characteristic inclusions (Birbeck granules) in the cytoplasm; Langerhans cells are found principally in the stratum spinosum of the epidermis, but they also occur in other stratified epithelia and have been identified in the lung, lymph nodes, spleen, and thymus
Exact source: MP:0005362

Members (16):
- Il17a (interleukin 17A)
- Il10 (interleukin 10)
- Il21r (interleukin 21 receptor)
- Ifng (interferon gamma)
- Mmp9 (matrix metallopeptidase 9)
- Sirpa (signal-regulatory protein alpha)
- Sucnr1 (succinate receptor 1)
- Mitf (melanogenesis associated transcription factor)
- Xpa (xeroderma pigmentosum, complementation group A)
- Csf1 (colony stimulating factor 1 (macrophage))
- Ahr (aryl-hydrocarbon receptor)
- Tub (TUB bipartite transcription factor)
- Fscn1 (fascin actin-bundling protein 1)
- Csf1r (colony stimulating factor 1 receptor)
- Ptger4 (prostaglandin E receptor 4 (subtype EP4))
- Ccr2 (C-C motif chemokine receptor 2)
